embryonic axis specification
Rattus norvegicus, Gene Ontology annotations

The establishment, maintenance and elaboration of a pattern along a line or a point in an embryo.

Identifier: GO:0000578
Parent terms: is a axis specification; is a embryonic pattern specification
Child terms with annotated genes: zygotic specification of dorsal/ventral axis (2); anterior/posterior axis specification, embryo (18); neural plate axis specification (2); somite rostral/caudal axis specification (14)
Aspect: biological process
Evidence codes: IDA direct assay; IEA electronic annotation; ISO sequence orthology

Genes annotated directly (6):
- Ctnnb1 (catenin beta 1): acts upstream of or within, ISO
- Wnt7a (Wnt family member 7A): involved in, IEA; ISO
- Stil (STIL, centriolar assembly protein): acts upstream of or within, ISO
- Cited1 (Cbp/p300 interacting transactivator with ED-rich tail 1): involved in, IDA PMID:15843474
- Frat1 (FRAT regulator of WNT signaling pathway 1): acts upstream of or within, ISO
- Wnt1 (Wnt family member 1): involved in, IEA; ISO

Genes annotated directly: involved in, ISO (4):
Fzd5, Chrdl1, Chrd, Cobl

Further genes annotated to more specific terms (35):
C2cd3 Cripto Epb41l5 Foxa2 Frs2 Gdf3 Kdm6a Lhx1 LOC100360522 Mesp1 Mesp2 Nckap1 Neurog1 Nrarp Otx2 Pcsk6 Pld6 Ptch1 Ripply1 Ripply2 Rplp1 Smad2 Smad4 Smad6 Tasor
Tbx3 Tbx6 Tcf7l1 Tdrd5 Tdrd6 Tdrd7 Tifab Tmed2 Wnt5a Wt1
